Organism: Macaca mulatta
Source: Gene Ontology annotations
Aspect: molecular function
Evidence codes: IBA biological aspect of ancestor

Genes annotated directly (1):
- MET (MET proto-oncogene, receptor tyrosine kinase): enables, IBA

GO term: hepatocyte growth factor receptor activity
Combining with hepatocyte growth factor receptor ligand and transmitting the signal across the plasma membrane to initiate a change in cell activity.
Identifier: GO:0005008
Synonyms: hepatocyte growth factor-activated receptor activity; HGF receptor activity; HGF-activated receptor activity
Parent terms: is a transmembrane receptor protein tyrosine kinase activity
